Organism: Homo sapiens
Source: Human Protein Atlas

Genes (44):
ACBD3, CH25H, CYB5R1, CYB5R2, CYB5R3, CYP11A1, CYP11B1, CYP1A1, CYP27A1, CYP3A4, CYP3A7, CYP51A1, CYP7B1, CYP8B1, DHCR24, DHCR7, EBP, ERG28, FDFT1, FDPS, HINT2, HMGCR, HMGCS1, HMGCS2, HSD17B1,
HSD17B11, HSD17B12, HSD17B2, HSD17B3, HSD17B7, HSD17B8, IDI1, IDI2, LBR, LSS, MSMO1, MVD, MVK, NSDHL, PMVK, PRKAA1, PRKAA2, SC5D, TM7SF2

Gene class: Steroid biosynthesis
